# synaptic cleft (GO:0043083)

Organism: Mus musculus
Source: miEAA, GO Annotations indirect mature

microRNAs (54):
- mmu-let-7b-5p
- mmu-miR-124-3p
- mmu-miR-132-3p
- mmu-miR-136-5p
- mmu-miR-149-5p
- mmu-miR-15a-5p
- mmu-miR-17-5p
- mmu-miR-181a-5p
- mmu-miR-190a-5p
- mmu-miR-1949
- mmu-miR-204-5p
- mmu-miR-216a-5p
- mmu-miR-216b-5p
- mmu-miR-223-3p
- mmu-miR-24-3p
- mmu-miR-26a-5p
- mmu-miR-297a-5p
- mmu-miR-297b-5p
- mmu-miR-297c-5p
- mmu-miR-301b-3p
- mmu-miR-30e-5p
- mmu-miR-329-3p
- mmu-miR-339-5p
- mmu-miR-340-5p
- mmu-miR-34b-5p
- mmu-miR-362-3p
- mmu-miR-362-5p
- mmu-miR-425-5p
- mmu-miR-448-3p
- mmu-miR-466d-5p
- mmu-miR-466f-3p
- mmu-miR-466i-3p
- mmu-miR-466i-5p
- mmu-miR-466k
- mmu-miR-466l-5p
- mmu-miR-466n-5p
- mmu-miR-466q
- mmu-miR-467f
- mmu-miR-541-5p
- mmu-miR-544-5p
- mmu-miR-574-5p
- mmu-miR-592-5p
- mmu-miR-6365
- mmu-miR-669c-3p
- mmu-miR-669f-3p
- mmu-miR-669h-3p
- mmu-miR-669i
- mmu-miR-669j
- mmu-miR-669k-3p
- mmu-miR-669n
- mmu-miR-692
- mmu-miR-7073-3p
- mmu-miR-760-5p
- mmu-miR-9-5p
